Organism: Homo sapiens
Source: Harmonizome dataset GeneRIF Biological Term Annotations
Set type: biological term
Association: gene-biological term associations from literature-supported statements describing functions of genes
Measurement: association by literature curation

Genes (28):
AGER, AGT, CYBA, CYBB, EIF4EBP1, EPAS1, HSF1, KL, KRAS, MAP3K1, MAPK1, MAPK8, NCF1, NOS2, NOS3, NOX1, NOX3, NOX4, NOX5, NOXA1, NOXO1, RAC1, RAF1, RPS6KA1, SERPINE1,
SLC4A1, TSC2, YWHAQ

Set: nox
